Signature: Lung_Magda08_21genes
Species: Homo sapiens
Database: GeneSigDB
Description: Table 1a. Transcriptional responses in A549 cultures treated with zinc ionophores
Tissue: Lung
Study organism: Human
Platform: affy_U133Plus2
Source paper: PMID 18593933, Table1a1

Genes (16):
- AL359259.1
- HSPA1B (heat shock protein family A (Hsp70) member 1B)
- SERPINH1 (serpin family H member 1)
- HMOX1 (heme oxygenase 1)
- BAG3 (BAG cochaperone 3)
- RP4-761I2.2
- HSPA1A (heat shock protein family A (Hsp70) member 1A)
- CHORDC1 (cysteine and histidine rich domain containing 1)
- MT2A (metallothionein 2A)
- MT1H (metallothionein 1H)
- SLC30A1 (solute carrier family 30 member 1)
- MT1M (metallothionein 1M)
- MT1G (metallothionein 1G)
- DNAJA1 (DnaJ heat shock protein family (Hsp40) member A1)
- MT1F (metallothionein 1F)
- MT1X (metallothionein 1X)
